Transcription factor: ZNF300 (zinc finger protein 300)
Species: Homo sapiens
Database: TFLink, small- and large-scale evidence

Targets (6):
IL6, CXCL8, CDKN1A, IFI44L, CDKN1B, MYC
